GO term: proton-transporting two-sector ATPase complex, proton-transporting domain
Species: Aspergillus nidulans FGSC A4
Database: Gene Ontology annotations
Description: A protein complex that forms part of a proton-transporting two-sector ATPase complex and carries out proton transport across a membrane. The proton-transporting domain (F0, V0, or A0) includes integral and peripheral membrane proteins.
Identifier: GO:0033177
Parent terms: is a membrane protein complex; part of proton-transporting two-sector ATPase complex
Child terms with annotated genes: proton-transporting V-type ATPase, V0 domain (9)
Aspect: cellular component
Evidence codes: IEA electronic annotation

Genes annotated directly: part of, IEA (7):
- atp9
- ANID_20017 (ATP synthase subunit 9)
- ANIA_06127 (uncharacterized protein)
- ANIA_10305 (uncharacterized protein)
- ANIA_03088 (H(+)-transporting V0 sector ATPase subunit c)
- ANIA_07603 (H(+)-transporting V0 sector ATPase subunit c'')
- ANIA_04718 (V-type proton ATPase proteolipid subunit)

Further genes annotated to more specific terms (4):
ANIA_03168, ANIA_05083, ANIA_05606, ANIA_11332
